# vector

Organism: Homo sapiens
Source: Harmonizome dataset GeneRIF Biological Term Annotations
Set type: biological term
Association: gene-biological term associations from literature-supported statements describing functions of genes
Measurement: association by literature curation

Genes (146):
JAG1 DMBT1 TMBIM6 DRD4 APOA1 NTF3 CXCR4 CTAG1B PTPRS SNAI1 KCNQ1OT1 HTT PLXNB1 MCL1 ABCG2 ICAM1 ETFDH BID FOXO3 SIRT1 APP PF4 CAV1 MIR939 GUCY2D
TDP2 DCN PLCG2 SI HNF1A DSG1 MIR31 HMOX1 TNFSF4 CCL16 PLAU IL17RA HES6 POU5F1 GP1BA RPS6KA1 CFTR PIK3CB RETNLB IL15 CNTN1 CREB1 CLIP1 CDC50A GUSB
CAV2 APOE CD28 SOD1 PHPT1 TNFSF10 CCR5 MT-ND4 ANPEP HNF4A CD80 SLC26A2 BTRC ERBB2 SAT1 MIR145 HBB IL10 IL24 SNCA BRCA1 BIRC5 STMN1 MIR122 HGF
KCNH2 IL32 VEGFA ZBTB7A CSF1 PTP4A3 CD19 APOB ETV4 FCGR2B ALOX15 CYP2A6 KLK3 F9 MAPT SATB2 RPE65 TLR3 BECN1 CXCL12 MIR302A IL18 USF1 OPRM1 HSPA1A
PIM3 FGF2 UBE2C IDO1 ST6GALNAC1 CAT SOCS1 DDR1 AR PLAUR ALPI TERT CCN2 GDNF CSF2 IL7 ABCB1 VDR XIAP CDKN1A AKT1 SYK TPP1 WAS TNS2
MBTPS1 MIR372 USF2 MS4A1 VCAN SCN2A MIRLET7A1 RBM5 HLA-B ANGPT1 ATR EGFR PDGFB SLC7A5 MANF TAT KITLG IL1B GINS2 MIRLET7A3 GLA
